Organism: Homo sapiens
Source: Alliance of Genome Resources disease annotations
Evidence codes: IAGP association of genotype and phenotype

Associated genes (1):
- UNC45B (unc-45 myosin chaperone B): implicated, IAGP

Disease: myofibrillar myopathy 11
A myofibrillar myopathy that is characterized by onset of slowly progressive proximal muscle weakness in the first decade of life and that has material basis in homozygous or compound heterozygous mutation in the UNC45B gene on chromosome 17q11.
Identifier: DOID:0081338
Synonyms: congenital myopathy with eccentric cores; MFM11
Parent terms: is a myofibrillar myopathy
